# mir-148

Organism: Homo sapiens
Source: miEAA, miRBase Family precursor

microRNAs (3):
- hsa-mir-148a
- hsa-mir-152
- hsa-mir-148b
